Organism: Sus scrofa
Source: Gene Ontology annotations
Aspect: cellular component
Evidence codes: IEA electronic annotation

Genes annotated directly (2):
- C1QA: part of, IEA
- C1QC: part of, IEA

GO term: complement component C1q complex
A protein-containing complex composed of six subunits of each of the three homologous polypeptide chains C1QA, C1QB, and C1QB. It is a subunit of the complement C1 complex. In addition to complement activation, C1q appears to have roles in homeostasis and cellular development, superoxide (O2-) production by neutrophils, blood coagulation and neurological synapse pruning.
Identifier: GO:0062167
Synonyms: C1q; Complement 1q
Parent terms: is a extracellular protein-containing complex
